# ZNF34 (zinc finger protein 34)

Organism: Homo sapiens
Source: ChEA3 tissue library, upper GI
Content: genes co-expressed with the factor in samples of this tissue

Co-expressed genes (300):
AC005363.9, PDLIM1P4, B3GALNT1P1, ANKRD20A4P, ZNF701, ADAMTS7P1, DAZL, PLA2G1B, OR13A1, AC079767.3, SAP18P2, DEFB108B, TRARG1, RP1-39G22.4, AC005722.4, RP11-672F9.1, FAM229A, RPL7P53, MAPK6P2, AC016909.2, VN2R3P, CACNG6, RPL7AP26, GOT1L1, RP5-1065J22.2,
SNRPEP2, SEL1L2, RP11-290L7.3, CTC-209L16.1, RP11-45P15.2, PPIAP13, FCF1P6, RP3-399J4.4, RPL30P3, RP11-508N12.3, USP9YP12, Z83313.1, RP11-466F5.9, RPL17P3, SNRPD2P1, AC011742.5, RPS3AP23, FOXL2, CYCSP52, RPS15AP3, AL022344.2, LRRC73, CTB-47B11.1, RPL30P5, GLYATL1P2,
OR10A5, RPS15AP38, VPS26BP1, SPATS1, RP11-1267H10.2, ZIC1, TRIM55, COMMD5, LL0XNC01-116E7.5, TAF7L, ADAM2, RP11-616K22.1, AC005019.2, RPL14P3, C18orf63, AC124312.1, PDGFD, TMEM151A, GRM5, SAXO1, SP5, HMGB1P9, NT5C3AP1, RP11-3B12.4, BORCS8-MEF2B,
SFRP2, CTD-2535L24.2, RP11-468H14.1, GOLGA6L22, RPSAP10, USP9YP30, RPL39P28, ZNF878, PLSCR2, SHISA6, EEF1A1P17, C22orf31, EEF1B2P4, C10orf71, PTPRH, BTF3P8, CORIN, RP11-65B7.2, RAX, GSTZ1, ZNF469, RP1-292B18.1, NUDT16L2P, MRPS18A, RPL21P4,
RP11-486G15.1, SHOX2, RPL21P136, KRTAP5-11, AC007325.1, NACAP8, SLC45A1, SH2D1B, KIAA1755, RPL31P28, TEX13C, TMPRSS15, RP11-175P13.3, ST13P10, KCNE5, RP11-146N23.1, PCDHB15, RPL7AP33, KLF2P4, TAF13, RP11-347J14.4, RUNX1, RP11-3K24.1, AGPAT3, RP11-6K23.1,
CTAGE7P, SNHG28, RP11-122G18.7, RP11-80I15.1, ARHGAP6, LPXN, RP11-329N22.2, TREX1, EIF3KP2, AL590762.7, RPL5P2, ARR3, MTCO2P20, RRP8, TRIM68, TAMALIN, RP11-263K19.8, RP3-419C19.2, DPPA3, RP11-685B14.3, AC015922.5, RP11-524C21.1, CTB-95D12.1, TMC1, RPSAP28,
TAC3, RP11-330L19.2, LRP12, CDPF1, ZNF717, STK38, GS1-184P14.2, ATG4C, GPIHBP1, ANAPC1P1, RPL5P28, SLC7A3, RAP1B, RPL26P35, RGS20, EGFL6, ZNF804A, STPG2, ACTR3BP2, LRRTM3, SFR1, NEK1, KCTD8, GNG11, RP11-550F7.1,
RUFY1, CDKL3, ZNF571, ANKRD65, PEDS1-UBE2V1, ALKBH2, PHF6, TRIL, TSLIG2, RAB3GAP1, VPS18, TM4SF4, CCL8, TST, POU6F2, PFKM, CYP2J2, SLC31A1, CATSPER3, RPL12P19, TMEM106C, CALN1, RP11-851M3.1, FAR2, CCT4P2,
ICE1, NPC1L1, NPM1P6, TEKT4P2, GPBP1, BHMT2, COL4A5, AC008155.1, RP13-726E6.2, IGF2BP3, EML3, MZB1, ADORA3, LRRC39, FOXB2, POLR3G, CNTN2, MUSTN1, ZEB2P1, LOXL2, DAPP1, HNRNPA1P14, CLCN3, C1GALT1C1L, RSPO4,
TRPV1, ERI3, CYP3A43, AZIN2, FAM218A, POLK, SRRM3, CCER2, GABBR1, SCAND3P1, AMBN, TFR2, RP11-313E4.1, PMPCA, RBM46, NOL4, BAK1, NIPA2, ZNHIT3, GBA1LP, LRFN5, SYNPO, SLITRK3, ZBED3, ADPRH,
SRR, ATPAF2, RSPH3, PLAAT2, RP11-301G23.1, CTD-2666L21.2, OVCH2, HOXA7, SIRT6, ZNF684, GNG10, PSMD10P2, RP11-5P22.1, RPSAP49, ZNF256, MMUT, PLCD4, OVCH1, LAX1, GLYATL2, APBA2, RPS20P33, VANGL2, SPDYE3, RP11-8L18.2,
HS1BP3, POM121L1P, CTD-2290C23.2, UQCC5, RGS3, GPR153, POM121L7P, EEF1A1P8, RP11-561B11.2, GLP2R, MS4A5, ZNF619, SNAI1, RP11-436H11.1, BCL2L2, ZNF582, EHHADH, CHRAC1, IL1RAPL2, GNB3, GTF2IP11, PWP1, RP11-307N16.6, WNT11, RP13-585F24.1
